PD120803
Homo sapiens, Probes & Drugs

Targets (7):
- FFP: biochemical pActivity 4.25
- FTL (ferritin light chain): biochemical pActivity 4.5
- RORC (RAR related orphan receptor C): biochemical pActivity 4.53
- MAPT (microtubule associated protein tau): biochemical pActivity 4.35
- KMT2A (lysine methyltransferase 2A): biochemical pActivity 4.2
- LMNA (lamin A/C): biochemical pActivity 4.65
- KDM4E (lysine demethylase 4E): biochemical pActivity 4.7
